# Retinoschisis

Organism: Homo sapiens
Source: Harmonizome dataset DisGeNET Gene-Disease Associations
Set type: disease
Association: gene-disease associations curated from genetic association studies
Measurement: genetic association by data aggregation from genome-wide association and other genetic association studies

Genes (20):
ACTB, ACTG1, ATP1A3, ATP1B2, CDKL5, COL2A1, CRB1, DDI2, DMD, ERG, FNDC3A, MBTPS2, NR2E3, PHEX, PLXNA2, PPEF1, RAX, RPE, RPGR, RS1

Link: https://www.disgenet.org/browser/0/1/0/C1137478
